Organism: Mus musculus
Source: miEAA, TransmiR Transcription factors precursor

microRNAs (13):
mmu-mir-101c, mmu-mir-290a, mmu-mir-291a, mmu-mir-291b, mmu-mir-292a, mmu-mir-293, mmu-mir-294, mmu-mir-295, mmu-mir-33, mmu-mir-5098, mmu-mir-6236, mmu-mir-6927, mmu-mir-7003

microRNA set: Cdk8
